CCDC179 (Homo sapiens): relations recorded in curated interaction databases

CCDC179 interacts with PPARA (BioGRID) [PMID 32296183]; SAMD4B (IntAct/BioGRID) [PMID 32296183]; ZNF655 (IntAct/BioGRID) [PMID 32296183].